Organism: Homo sapiens
Source: Orphanet rare diseases and associated genes

Associated genes (1):
- GK (glycerol kinase): disease-causing germline mutation(s), PMID:8651297

Disease: Glycerol kinase deficiency, adult form
A rare form of glycerol kinase deficiency (GKD) characterized by pseudohypertriglyceridemia in otherwise healthy adults and diagnosed fortuitously.
Identifier: ORPHA:284414
Parent terms: is a Isolated glycerol kinase deficiency
